Gene set: 18362358-Table11
Species: Homo sapiens
Database: Harmonizome dataset GeneSigDB Published Gene Signatures
Study: PMID:18362358
Link: http://genesigdb.org/genesigdb/signaturedetail.jsp?signatureId=18362358-Table11
Set type: PubMedID
Association: gene-PubMedID associations by PubMedID of publication reporting gene signature
Measurement: association by data aggregation

Genes (42):
ALDH6A1 ARFIP1 ARV1 ASXL2 CARD8 CDC14B CPAP CREBL2 ECHDC1 GOLGA5 GOLPH3L GTF2H1 H3-3B HACE1 HDHD2 HERC6 HSDL2 HSPA1A JUN LARS1 LYSET MCL1 MSH2 OMA1 OSGEPL1
OTUD1 PDCD6IP PHKB PMS1 PNN PRIM1 PTENP1 RAD51C RHOT1 RIDA RNASEL SLC35A1 SLC35B3 TIA1 UGDH UGP2 ZNF559
